GO0004614 phosphoglucomutase activity
Homo sapiens, miEAA, miRWalk GO mature

microRNAs (8):
hsa-let-7b-5p, hsa-miR-1-3p, hsa-miR-124-3p, hsa-miR-30a-5p, hsa-miR-335-5p, hsa-miR-375-3p, hsa-miR-615-3p, hsa-miR-93-5p
